positive regulation of snRNA transcription by RNA polymerase II (GO:1905382)
Homo sapiens, miEAA, GO Annotations indirect mature

microRNAs (23):
- hsa-let-7a-5p
- hsa-miR-125b-5p
- hsa-miR-151a-5p
- hsa-miR-151b
- hsa-miR-16-5p
- hsa-miR-181b-5p
- hsa-miR-193b-3p
- hsa-miR-196b-5p
- hsa-miR-216b-5p
- hsa-miR-3150b-3p
- hsa-miR-3196
- hsa-miR-324-5p
- hsa-miR-335-5p
- hsa-miR-4784
- hsa-miR-539-5p
- hsa-miR-5680
- hsa-miR-671-5p
- hsa-miR-6716-5p
- hsa-miR-6817-3p
- hsa-miR-6873-3p
- hsa-miR-7-5p
- hsa-miR-7110-3p
- hsa-miR-93-5p
